Tooth, Supernumerary
Homo sapiens, Harmonizome dataset DisGeNET Gene-Phenotype Associations

Link: https://www.disgenet.org/browser/0/1/0/C0040457
Set type: phenotype
Association: gene-phenotype associations curated from genetic association studies
Measurement: genetic association by data aggregation from genome-wide association and other genetic association studies

Genes (31):
ACSL4, ADAMTS3, AMMECR1, APC, ASXL3, ATP6V1B2, BCOR, C2CD3, CCBE1, DDX59, DHCR7, DVL1, DVL3, DYNC2LI1, EXT1, FAT4, FGF3, FZD2, HSPG2, KCNE5, KCNH1, NHS, NXN, OFD1, PIGL,
RECQL4, ROR2, RPS23, RUNX2, TRPS1, WNT5A
